Synaptic term: exocytic insertion of neurotransmitter receptor to postsynaptic membrane
Species: Homo sapiens
Database: SynGO expert annotations, shown on human orthologs
Identifier: GO:0098967
Parent terms: under regulation of postsynaptic membrane neurotransmitter receptor levels
Child terms with annotated genes: regulation of exocytic insertion of neurotransmitter receptor to postsynaptic membrane (2)

Genes annotated directly (6):
- STX3 (syntaxin 3): (Intact tissue, Cultured neurons, RNAi / shRNA, Over-expression, Antagonist / agonist, Antibody, Confocal, Microscopy, Whole-cell patch clamp, Electrophysiology, Western blot, Protein-protein interaction) PMID 23395379; (Intact tissue, Cultured neurons, RNAi / shRNA, Whole-cell patch clamp) PMID 23395379; (Intact tissue, Cultured neurons, RNAi / shRNA, Over-expression, Confocal, Whole-cell patch clamp) PMID 23395379
- SNAP47 (synaptosome associated protein 47): (Intact tissue, Cultured neurons, RNAi / shRNA, Over-expression, Confocal, Whole-cell patch clamp) PMID 23395379
- VAMP2 (vesicle associated membrane protein 2): (Cultured neurons, Genetic transformation, Confocal) PMID 23395379
- STX4 (syntaxin 4): (Cultured neurons, RNAi / shRNA, Over-expression, Antibody, Electron Microscopy, Confocal, Electrophysiology) PMID 20434989; (Intact tissue, RNAi / shRNA, Over-expression, Whole-cell patch clamp) PMID 20434989
- SACM1L (SAC1 like phosphatidylinositide phosphatase): (Cultured neurons, RNAi / shRNA, Over-expression, Confocal) PMID 32931550
- SNAP23 (synaptosome associated protein 23): (Cultured neurons, RNAi / shRNA, Confocal, Whole-cell patch clamp) PMID 26839408

Further genes annotated to more specific terms (2):
EPB41L1, CPLX1
